Organism: Mus musculus
Source: Mouse Genome Informatics, Mammalian Phenotype annotations of single-gene genotypes

Genes whose perturbation gives this phenotype (9):
- Gja1 (gap junction protein, alpha 1): Gja1<tm1.1Gfi>/Gja1<tm1.1Gfi> PMID:16624854
- Hspb7 (heat shock protein family B (small) member 7): Hspb7<tm1.2Chen>/Hspb7<tm1.2Chen> PMID:29078393
- Jun (Jun proto-oncogene, AP-1 transcription factor subunit): Jun<tm1Wag>/Jun<tm1Wag> PMID:10352021
- Mospd3 (motile sperm domain containing 3): Mospd3<Gt(PT1-ATG)124Wrst>/Mospd3<Gt(PT1-ATG)124Wrst> PMID:15533722
- Pdcd1 (programmed cell death 1): Pdcd1<tm1Hon>/Pdcd1<tm1Hon> PMID:11209085
- Pdlim3 (PDZ and LIM domain 3): Pdlim3<tm1Krc>/Pdlim3<tm1Krc> PMID:11329061
- Ppp1r13l (protein phosphatase 1, regulatory subunit 13 like): Ppp1r13l<tm1.1Xlu>/Ppp1r13l<tm1.1Xlu> PMID:25691752
- Rxra (retinoid X receptor alpha): Rxra<tm1Rev>/Rxra<+> PMID:8823298
- Smad7 (SMAD family member 7): Smad7<tm1.1Shou>/Smad7<tm1.1Shou> PMID:18952608

Phenotype: decreased heart right ventricle wall thickness
decrease in the depth of the cardiac wall of the heart right ventricle
Identifier: MP:0021160
Synonyms: thin right ventricular wall
Parent terms: is a thin ventricular wall; is a abnormal heart right ventricle wall thickness
